Autosomal recessive mendelian susceptibility to mycobacterial diseases due to partial IFNgammaR2 deficiency
Homo sapiens, Orphanet rare diseases and associated genes

Autosomal recessive mendelian susceptibility to mycobacterial diseases (MSMD) due to partial IFNgammaR2 deficiency is a genetic variant of MSMD characterized by a partial deficiency in IFN-gammaR2, leading to a residual response to IFN-gamma and consequently to recurrent, moderately severe infections with bacillus Calmette-Guérin (BCG) and other environmental mycobacteria (EM).

Identifier: ORPHA:319574
Parent terms: is a Autosomal recessive mendelian susceptibility to mycobacterial diseases due to a partial deficiency

Associated genes (1):
- IFNGR2 (interferon gamma receptor 2): disease-causing germline mutation(s)
